Set: Meta-analysis of Microarray
Species: Homo sapiens
Database: Enrichr library Enrichr Users Contributed Lists 2020
Set type: gene lists contributed by users
Resource: https://maayanlab.cloud/Enrichr

Genes (31):
NUCB1 TAGLN2 THTPA PRDX1 ALPL MRPS18B CTNNB1 LAS1L LPL FOLR2 KDELR2 SPNS1 RNF126 FOLR3 PPIA UQCRC1 VAMP8 TNNC1 TKT STMN1 ADSL HSPA8 SF1 RSU1 RPLP2
FTH1 FIS1 NDUFV2 EMP3 HES5 CD44
